# TG(18:1(11Z)/20:4(8Z,11Z,14Z,17Z)/20:4(8Z,11Z,14Z,17Z))

Organism: Homo sapiens
Source: Harmonizome dataset HMDB Metabolites of Enzymes
Set type: metabolite
Association: protein-metabolite associations by manual literature curation
Measurement: association by literature curation

Genes (34):
- APOA1 (apolipoprotein A1)
- APOA4 (apolipoprotein A4)
- APOA5 (apolipoprotein A5)
- APOB (apolipoprotein B)
- APOC3 (apolipoprotein C3)
- APOE (apolipoprotein E)
- CD36 (CD36 molecule (CD36 blood group))
- CEL (carboxyl ester lipase)
- CES1 (carboxylesterase 1)
- CETP (cholesteryl ester transfer protein)
- CPT1A (carnitine palmitoyltransferase 1A)
- CPT1B (carnitine palmitoyltransferase 1B)
- CPT2 (carnitine palmitoyltransferase 2)
- DGAT1 (diacylglycerol O-acyltransferase 1)
- DGAT2 (diacylglycerol O-acyltransferase 2)
- LIPA (lipase A, lysosomal acid type)
- LIPC (lipase C, hepatic type)
- LIPE (lipase E, hormone sensitive type)
- LIPF (lipase F, gastric type)
- LIPG (lipase G, endothelial type)
- LPL (lipoprotein lipase)
- MGLL (monoglyceride lipase)
- MOGAT1 (monoacylglycerol O-acyltransferase 1)
- MOGAT2 (monoacylglycerol O-acyltransferase 2)
- MOGAT3 (monoacylglycerol O-acyltransferase 3)
- MTTP (microsomal triglyceride transfer protein)
- P4HB (prolyl 4-hydroxylase subunit beta)
- PLB1 (phospholipase B1)
- PNLIP (pancreatic lipase)
- PNLIPRP1 (pancreatic lipase related protein 1)
- PNLIPRP2 (pancreatic lipase related protein 2 (gene/pseudogene))
- PNPLA3 (patatin like domain 3, 1-acylglycerol-3-phosphate O-acyltransferase)
- PNPLA4 (patatin like domain 4, phospholipase and triacylglycerol lipase)
- SLC27A1 (solute carrier family 27 member 1)

Link: http://www.hmdb.ca/metabolites/HMDB49613
